Organism: Homo sapiens
Source: Harmonizome dataset HMDB Metabolites of Enzymes
Set type: metabolite
Association: protein-metabolite associations by manual literature curation
Measurement: association by literature curation

Genes (34):
CES1, LIPC, PLB1, APOE, APOA4, PNLIP, LIPG, PNPLA4, MOGAT1, CD36, APOB, APOC3, MOGAT2, CPT2, APOA5, PNPLA3, CEL, CPT1A, CPT1B, DGAT1, MGLL, LIPA, DGAT2, PNLIPRP2, CETP,
SLC27A1, APOA1, PNLIPRP1, LIPF, MTTP, P4HB, MOGAT3, LIPE, LPL

Set: TG(18:3(9Z,12Z,15Z)/20:1(11Z)/18:3(9Z,12Z,15Z))
Link: http://www.hmdb.ca/metabolites/HMDB55225
